# Toxoplasmosis, Cerebral

Organism: Mus musculus
Source: miEAA, MNDR mature

microRNAs (16):
mmu-let-7a-5p, mmu-let-7b-5p, mmu-let-7c-5p, mmu-let-7d-5p, mmu-let-7e-5p, mmu-let-7f-5p, mmu-let-7g-5p, mmu-let-7i-5p, mmu-miR-101a-3p, mmu-miR-101b-3p, mmu-miR-128-1-5p, mmu-miR-128-2-5p, mmu-miR-132-3p, mmu-miR-146a-5p, mmu-miR-155-5p, mmu-miR-5107-5p
